# DH domain binding

Organism: Sus scrofa
Source: Gene Ontology annotations
Aspect: molecular function
Evidence codes: IEA electronic annotation

Binding to a DH (Dbl homology) domain of a protein. The DH domain contains three structurally conserved regions separated by more variable regions. It is composed of 11 alpha helices that are folded into a flattened, elongated alpha-helix bundle in which two of the three conserved regions, conserved region 1 (CR1) and conserved region 3 (CR3), are exposed near the centre of one surface. CR1 and CR3, together with a part of alpha-6 and the DH/PH (pleckstrin homology) junction site, constitute the Rho GTPase interacting pocket.

Genes annotated directly (1):
- EPHA4 (EPH receptor A4): enables, IEA

Identifier: GO:0097161
Parent terms: is a protein domain specific binding
